Sickle Cell Dactylitis
Homo sapiens, DisGeNET, all sources

UMLS: C0852711
Class: Disease or Syndrome

Score below 0.1, mostly text-mined (8):
DPYD, VEGFA, BRAF, CDA, MTHFR, MAP2K7, APOBEC3B, ENOSF1
